# VIM-AS1

Organism: Homo sapiens
Source: Enrichr library lncHUB lncRNA Co-Expression
Set type: genes whose expression correlates most with the named gene across public RNA-seq samples
Resource: https://amp.pharm.mssm.edu/lnchub/

Genes (100):
- ABL2 (ABL proto-oncogene 2, non-receptor tyrosine kinase)
- ACCSL (1-aminocyclopropane-1-carboxylate synthase homolog (inactive) like)
- AGPAT1 (1-acylglycerol-3-phosphate O-acyltransferase 1)
- ALX1 (ALX homeobox 1)
- ANXA5 (annexin A5)
- AP1S2 (adaptor related protein complex 1 subunit sigma 2)
- BBS5 (Bardet-Biedl syndrome 5)
- BTN2A2 (butyrophilin subfamily 2 member A2)
- C10orf90 (chromosome 10 open reading frame 90)
- C8orf58 (chromosome 8 open reading frame 58)
- CABLES1 (Cdk5 and Abl enzyme substrate 1)
- CAPN3 (calpain 3)
- CD63 (CD63 molecule)
- CDK2 (cyclin dependent kinase 2)
- CEP295NL (CEP295 N-terminal like)
- CHSY3 (chondroitin sulfate synthase 3)
- CLCN7 (Cl-/H+ antiporter 7)
- CNPY4 (canopy FGF signaling regulator 4)
- CRTAP (cartilage associated protein)
- CYTH3 (cytohesin 3)
- DIP2C (DIP2 acetate--CoA ligase C (putative))
- EMP3 (epithelial membrane protein 3 (MAM blood group))
- EXTL1 (exostosin like glycosyltransferase 1)
- FBXO7 (F-box protein 7)
- FMNL3 (formin like 3)
- GIT2 (GIT ArfGAP 2)
- GJC1 (gap junction protein gamma 1)
- GLB1L (galactosidase beta 1 like)
- GNAI2 (G protein subunit alpha i2)
- GPR137B (G protein-coupled receptor 137B)
- GYPC (glycophorin C (Gerbich blood group))
- HEXA (hexosaminidase subunit alpha)
- HSPB2 (heat shock protein family B (small) member 2)
- IRF4 (interferon regulatory factor 4)
- ITPKB (inositol-trisphosphate 3-kinase B)
- KIRREL1 (kirre like nephrin family adhesion molecule 1)
- LAMB2 (laminin subunit beta 2)
- LATS2 (large tumor suppressor kinase 2)
- LGALS1 (galectin 1)
- LHFPL2 (LHFPL tetraspan subfamily member 2)
- LIX1L (limb and CNS expressed 1 like)
- LRRN4CL (LRRN4 C-terminal like)
- LURAP1 (leucine rich adaptor protein 1)
- LZTS1 (leucine zipper tumor suppressor 1)
- MAP3K3 (mitogen-activated protein kinase kinase kinase 3)
- MCAM (melanoma cell adhesion molecule)
- MFSD12 (major facilitator superfamily domain containing 12)
- MITF (melanocyte inducing transcription factor)
- MLANA (melan-A)
- MMP17 (matrix metallopeptidase 17)
- MSN (moesin)
- MYO9B (myosin IXB)
- NRP2 (neuropilin 2)
- PAX3 (paired box 3)
- PHC2 (polyhomeotic homolog 2)
- PIP4K2A (phosphatidylinositol-5-phosphate 4-kinase type 2 alpha)
- PKNOX2 (PBX/knotted 1 homeobox 2)
- PLEKHA4 (pleckstrin homology domain containing A4)
- PLEKHM2 (pleckstrin homology and RUN domain containing M2)
- PLEKHO2 (pleckstrin homology domain containing O2)
- PLOD3 (procollagen-lysine,2-oxoglutarate 5-dioxygenase 3)
- PLXNC1 (plexin C1)
- PMEL (premelanosome protein)
- PMP22 (peripheral myelin protein 22)
- PPT2 (palmitoyl-protein thioesterase 2)
- PPT2-EGFL8 (PPT2-EGFL8 readthrough (NMD candidate))
- PRMT2 (protein arginine methyltransferase 2)
- PTPRM (protein tyrosine phosphatase receptor type M)
- PTTG1IP (PTTG1 interacting protein)
- RAPGEF1 (Rap guanine nucleotide exchange factor 1)
- RASA3 (RAS p21 protein activator 3)
- RHOJ (ras homolog family member J)
- SCARF2 (scavenger receptor class F member 2)
- SDCBP (syndecan binding protein)
- SFXN3 (sideroflexin 3)
- SGCD (sarcoglycan delta)
- SH2B3 (SH2B adaptor protein 3)
- SIRPA (signal regulatory protein alpha)
- SLC15A4 (solute carrier family 15 member 4)
- SLC24A5 (solute carrier family 24 member 5)
- SNX8 (sorting nexin 8)
- SOX10 (SRY-box transcription factor 10)
- SRGAP2 (SLIT-ROBO Rho GTPase activating protein 2)
- ST3GAL2 (ST3 beta-galactoside alpha-2,3-sialyltransferase 2)
- STK10 (serine/threonine kinase 10)
- STX7 (syntaxin 7)
- SYDE1 (synapse defective Rho GTPase activating protein 1)
- TBC1D16 (TBC1 domain family member 16)
- TCHP (trichoplein keratin filament binding)
- TEKTIP1 (tektin bundle interacting protein 1)
- TIMP2 (TIMP metallopeptidase inhibitor 2)
- TPP1 (tripeptidyl peptidase 1)
- TRIB2 (tribbles pseudokinase 2)
- TRPV2 (transient receptor potential cation channel subfamily V member 2)
- TSPAN4 (tetraspanin 4)
- VAT1 (vesicle amine transport 1)
- VIM (vimentin)
- VPS11 (VPS11 core subunit of CORVET and HOPS complexes)
- WDFY1 (WD repeat and FYVE domain containing 1)
- WDR81 (WD repeat domain 81)
